Organism: Dictyostelium discoideum
Source: Gene Ontology annotations
Aspect: cellular component
Evidence codes: IDA direct assay

Genes annotated directly (1):
- myoE (class I myosin): located in, IDA (existence overlaps asexual reproduction) PMID:22296834

GO term: macropinocytic cup membrane
The portion of the plasma membrane surrounding a macropinocytic cup.
Identifier: GO:0070686
Synonyms: crown membrane
Parent terms: is a cell projection membrane; part of macropinocytic cup
